# PMC3228119__F1

Organism: Homo sapiens
Source: Harmonizome dataset PFOCR Pathway Figure Associations 2023
Set type: pathway

PI3K/AKT/mTOR signaling network regulates cell survival, proliferation, migration, metabolism, and apoptosis, integrating the growth factor signaling pathway, nutrient status, and other oncogenic pathways (Pathway Figure Optical Character Recognition, )

Genes (11):
PTEN IRS1 PDK1 TSC2 PDCD4 MTOR RICTOR TSC1 BAD EEF2K RHEB

Study: PMC3228119
Link: https://pfocr.wikipathways.org/figures/PMC3228119__F1.html
